Organism: Candida albicans SC5314
Source: Gene Ontology annotations
Aspect: molecular function
Evidence codes: IDA direct assay; IGI genetic interaction; IMP mutant phenotype

Genes annotated directly (1):
- STE2: enables, IGI with SGD:S000001868 PMID:15749052; IDA PMID:14585977; IMP PMID:14585977; IMP PMID:21998194

GO term: mating-type alpha-factor pheromone receptor activity
Combining with the mating-type alpha-factor pheromone to initiate a change in cell activity.
Identifier: GO:0004934
Parent terms: is a mating-type factor pheromone receptor activity; is a peptide pheromone receptor activity
